Organism: Homo sapiens
Source: Enrichr library Rummagene transcription factors
Set type: gene sets mined from supplementary tables of open-access papers
Resource: https://rummagene.com/

Genes (121):
- PHF1 (PHD finger protein 1)
- CR1 (complement C3b/C4b receptor 1 (Knops blood group))
- RASGRP4 (RAS guanyl releasing protein 4)
- DOP1B (DOP1 leucine zipper like protein B)
- HMOX1 (heme oxygenase 1)
- FCER2 (Fc epsilon receptor II)
- CASP8 (caspase 8)
- S100A9 (S100 calcium binding protein A9)
- ZRANB2 (zinc finger RANBP2-type containing 2)
- ARHGAP26 (Rho GTPase activating protein 26)
- PPM1F (protein phosphatase, Mg2+/Mn2+ dependent 1F)
- ITK (IL2 inducible T cell kinase)
- GCC2 (GRIP and coiled-coil domain containing 2)
- ADARB1 (adenosine deaminase RNA specific B1)
- GRK3 (G protein-coupled receptor kinase 3)
- SBF1 (SET binding factor 1)
- MAP4K2 (mitogen-activated protein kinase kinase kinase kinase 2)
- DOK3 (docking protein 3)
- ABR (ABR activator of RhoGEF and GTPase)
- SIGLEC16 (sialic acid binding Ig like lectin 16 (gene/pseudogene))
- NLRC3 (NLR family CARD domain containing 3)
- STMN3 (stathmin 3)
- ITGB2 (integrin subunit beta 2)
- PAN2 (poly(A) specific ribonuclease subunit PAN2)
- ITPR3 (inositol 1,4,5-trisphosphate receptor type 3)
- CHMP7 (charged multivesicular body protein 7)
- PPP1R3E (protein phosphatase 1 regulatory subunit 3E)
- RIPOR1 (RHO family interacting cell polarization regulator 1)
- ZNF561 (zinc finger protein 561)
- SH2B3 (SH2B adaptor protein 3)
- SRSF5 (serine and arginine rich splicing factor 5)
- MGAT4A (alpha-1,3-mannosyl-glycoprotein 4-beta-N-acetylglucosaminyltransferase A)
- CR1L (complement C3b/C4b receptor 1 like)
- SYK (spleen associated tyrosine kinase)
- CYP1B1 (cytochrome P450 family 1 subfamily B member 1)
- PLPPR2 (phospholipid phosphatase related 2)
- SGSM3 (small G protein signaling modulator 3)
- PAX5 (paired box 5)
- IMPDH1 (inosine monophosphate dehydrogenase 1)
- ANO9 (anoctamin 9)
- ARRB1 (arrestin beta 1)
- MAP4K1 (mitogen-activated protein kinase kinase kinase kinase 1)
- LIMK2 (LIM domain kinase 2)
- FCRLA (Fc receptor like A)
- LEF1 (lymphoid enhancer binding factor 1)
- FAM107B (family with sequence similarity 107 member B)
- LRRC25 (leucine rich repeat containing 25)
- PCMTD2 (protein-L-isoaspartate (D-aspartate) O-methyltransferase domain containing 2)
- NFE2 (nuclear factor, erythroid 2)
- CD6 (CD6 molecule)
- ESYT1 (extended synaptotagmin 1)
- FCGRT (Fc gamma receptor and transporter)
- ZNF516 (zinc finger protein 516)
- NADK (NAD kinase)
- FCHSD1 (FCH and double SH3 domains 1)
- UBTF (upstream binding transcription factor)
- RELT (RELT TNF receptor)
- PTAFR (platelet activating factor receptor)
- NELL2 (neural EGFL like 2)
- SLC38A1 (solute carrier family 38 member 1)
- GATAD2B (GATA zinc finger domain containing 2B)
- GRAMD1A (GRAM domain containing 1A)
- VIM (vimentin)
- SATB1 (SATB homeobox 1)
- HK3 (hexokinase 3)
- KDM3A (lysine demethylase 3A)
- PNPLA6 (patatin like domain 6, lysophospholipase)
- SFI1 (SFI1 centrin binding protein)
- ANKH (ANKH inorganic pyrophosphate transport regulator)
- ZNF266 (zinc finger protein 266)
- EEIG1 (estrogen-induced osteoclastogenesis regulator 1)
- CDC25B (cell division cycle 25B)
- USP20 (ubiquitin specific peptidase 20)
- MEGF6 (multiple EGF like domains 6)
- RPL32 (ribosomal protein L32)
- SIGLEC11 (sialic acid binding Ig like lectin 11)
- DIDO1 (death inducer-obliterator 1)
- TNRC18 (trinucleotide repeat containing 18)
- ITGA6 (integrin subunit alpha 6)
- CBX7 (chromobox 7)
- QSOX2 (quiescin sulfhydryl oxidase 2)
- CUL9 (cullin 9)
- SIGLEC10 (sialic acid binding Ig like lectin 10)
- SNN (stannin)
- RPL36 (ribosomal protein L36)
- WDFY3 (WD repeat and FYVE domain containing 3)
- TUBGCP6 (tubulin gamma complex component 6)
- PTPRCAP (protein tyrosine phosphatase receptor type C associated protein)
- FMNL3 (formin like 3)
- SESN1 (sestrin 1)
- BCL11B (BCL11 transcription factor B)
- TC2N (tandem C2 domains, nuclear)
- ZNF562 (zinc finger protein 562)
- CPPED1 (calcineurin like phosphoesterase domain containing 1)
- HIP1R (huntingtin interacting protein 1 related)
- RXRA (retinoid X receptor alpha)
- TET2 (tet methylcytosine dioxygenase 2)
- SLC7A6 (solute carrier family 7 member 6)
- TNRC6C (trinucleotide repeat containing adaptor 6C)
- STX7 (syntaxin 7)
- EVL (Enah/Vasp-like)
- FOXO1 (forkhead box O1)
- ABLIM1 (actin binding LIM protein 1)
- WDR6 (WD repeat domain 6)
- VASP (vasodilator stimulated phosphoprotein)
- ABHD2 (abhydrolase domain containing 2, acylglycerol lipase)
- PLEK (pleckstrin)
- PRAM1 (PML-RARA regulated adaptor molecule 1)
- PLXND1 (plexin D1)
- TRAF1 (TNF receptor associated factor 1)
- JAML (junction adhesion molecule like)
- HVCN1 (hydrogen voltage gated channel 1)
- ITGAM (integrin subunit alpha M)
- PICALM (phosphatidylinositol binding clathrin assembly protein)
- FCHO1 (FCH and mu domain containing endocytic adaptor 1)
- WASHC4 (WASH complex subunit 4)
- COLGALT1 (collagen beta(1-O)galactosyltransferase 1)
- DYRK2 (dual specificity tyrosine phosphorylation regulated kinase 2)
- ANPEP (alanyl aminopeptidase, membrane)
- FAM117A (family with sequence similarity 117 member A)
- ZMIZ1 (zinc finger MIZ-type containing 1)

Gene list: PMC3728595-srep02327-s1.pdf-1622-RORA RORA
Study: PMC3728595
